NONHSAG048949
Homo sapiens, miEAA, NPInter mature

microRNAs (4):
hsa-miR-1197, hsa-miR-129-5p, hsa-miR-485-3p, hsa-miR-6884-5p
